# R-VK4-40

Organism: Homo sapiens
Source: Probes & Drugs

Targets (5):
- DRD2 (dopamine receptor D2): antagonist; biochemical pActivity 7.12; cellular pActivity 7.12
- DRD3 (dopamine receptor D3): antagonist; biochemical pActivity 9.54; cellular pActivity 8.64
- HTR1A (5-hydroxytryptamine receptor 1A): biochemical pActivity 6.3
- HTR2A (5-hydroxytryptamine receptor 2A): biochemical pActivity 7.67
- HTR2C (5-hydroxytryptamine receptor 2C): biochemical pActivity 7.3
